PMC10897999__F3
Homo sapiens, Harmonizome dataset PFOCR Pathway Figure Associations 2024

CircRNAs work as translational templates to contribute to the proliferation and progression of GC (Pathway Figure Optical Character Recognition, )

Study: PMC10897999
Link: https://pfocr.wikipathways.org/figures/PMC10897999__F3.html
Set type: pathway
Association: protein-pathway associations extracted from figures in published literature
Measurement: association by literature curation

Genes (7):
- APC (APC regulator of Wnt signaling pathway)
- MAPK1 (mitogen-activated protein kinase 1)
- RBX1 (ring-box 1)
- MTOR (mechanistic target of rapamycin kinase)
- SET (SET nuclear proto-oncogene)
- PRDX2 (peroxiredoxin 2)
- PARP1 (poly(ADP-ribose) polymerase 1)
